Gene set: GOBP_CRANIAL_NERVE_DEVELOPMENT
Species: Homo sapiens
Database: MSigDB 2026.2.Hs, GO biological process
Description: cranial nerve development
Exact source: GO:0021545

Members (40):
SEMA3A, MAFB, NEUROG1, KCNC1, NRP1, ATOH7, CHD7, CHRNB2, SEMA3F, HOXA1, LPAR1, ISL1, SIX4, PAX2, KCNC2, TIFAB, KCNA2, DCANP1, CNGB1, SIX1, PLXNA1, ATP8B1, PLXNA3, TBX1, NKX2-2,
NRP2, CTNNB1, EGR2, PHOX2A, TMEM126A, TFAP2A, PLXNA4, PHOX2B, SLC24A4, NPR2, POU4F1, ERBB3, SALL1, NTRK1, ACKR3
